transcription coregulator activity
Canis lupus familiaris, Gene Ontology annotations

A transcription regulator activity that modulates the transcription of specific gene sets via binding to a DNA-binding transcription factor at a specific genomic locus, either on its own or as part of a complex. Coregulators often act by altering chromatin structure and modifications. For example, one class of transcription coregulators modifies chromatin structure through covalent modification of histones. A second class remodels the conformation of chromatin in an ATP-dependent fashion. A third class modulates interactions of DNA-bound DNA-binding transcription factors with other transcription coregulators.

Identifier: GO:0003712
Synonyms: transcription cofactor activity; transcription coreceptor activity; transcriptional co-regulator
Parent terms: is a transcription regulator activity
Child terms with annotated genes: transcription coactivator activity (188); transcription corepressor activity (148)
Aspect: molecular function
Evidence codes: IBA biological aspect of ancestor; IEA electronic annotation

Genes annotated directly: enables, IEA (61):
- A0A8I3NL08
- AIP (aryl hydrocarbon receptor interacting protein)
- ARID3A (AT-rich interaction domain 3A)
- ATF7IP (activating transcription factor 7 interacting protein)
- BCL3 (BCL3 transcription coactivator)
- BTAF1 (B-TFIID TATA-box binding protein associated factor 1)
- CALCOCO1 (calcium binding and coiled-coil domain 1)
- CREBBP (CREB binding protein)
- DDX1 (DEAD-box helicase 1)
- DHX9 (DExH-box helicase 9)
- EP300 (E1A binding protein p300)
- FHL2 (four and a half LIM domains 2)
- FHL3 (four and a half LIM domains 3)
- FHL5 (four and a half LIM domains 5)
- FOXP3 (forkhead box P3)
- HMGA2 (high mobility group AT-hook 2)
- JMJD1C (jumonji domain containing 1C)
- KAT7 (lysine acetyltransferase 7)
- KDM3A (lysine demethylase 3A)
- KDM3B (lysine demethylase 3B)
- LMO4 (LIM domain only 4)
- LOC490422 (GON-4-like protein)
- MED10 (mediator complex subunit 10)
- MED11 (mediator complex subunit 11)
- MED12L (mediator complex subunit 12L)
- MED13 (mediator complex subunit 13)
- MED13L (mediator complex subunit 13L)
- MED15 (mediator complex subunit 15)
- MED19 (mediator complex subunit 19)
- MED20 (mediator complex subunit 20)
- MED22 (mediator complex subunit 22)
- MED24 (mediator complex subunit 24)
- MED26 (mediator complex subunit 26)
- MED31 (mediator complex subunit 31)
- MED6 (mediator complex subunit 6)
- MED7 (mediator complex subunit 7)
- MED9 (mediator complex subunit 9)
- MTA2 (metastasis associated 1 family member 2)
- NFKBIZ (NFKB inhibitor zeta)
- NSD1 (nuclear receptor binding SET domain protein 1)
- PIAS1 (protein inhibitor of activated STAT 1)
- PIAS2 (protein inhibitor of activated STAT 2)
- PIAS3 (protein inhibitor of activated STAT 3)
- PIAS4 (protein inhibitor of activated STAT 4)
- PPARGC1A (PPARG coactivator 1 alpha)
- PPARGC1B (PPARG coactivator 1 beta)
- PPRC1 (PPARG related coactivator 1)
- PTPN14 (protein tyrosine phosphatase non-receptor type 14)
- RYBP (RING1 and YY1 binding protein)
- SAP30 (Sin3A associated protein 30)
- SAP30L (SAP30 like)
- SUPT20H (SPT20 homolog, SAGA complex component)
- TP53BP1 (tumor protein p53 binding protein 1)
- UXT (ubiquitously expressed prefoldin like chaperone)
- WWTR1 (WW domain containing transcription regulator 1)
- YAF2 (YY1 associated factor 2)
- YAP1 (Yes1 associated transcriptional regulator)
- ZBED1 (zinc finger BED-type containing 1)
- ZBTB46 (zinc finger and BTB domain containing 46)
- ZMIZ1 (zinc finger MIZ-type containing 1)
- ZMIZ2 (zinc finger MIZ-type containing 2)

Genes annotated directly: enables, IBA; IEA (29):
- KAT6B (lysine acetyltransferase 6B)
- KAT6A (lysine acetyltransferase 6A)
- AKIRIN1 (akirin 1)
- HMGA1 (high mobility group AT-hook 1)
- A0A8I3Q4R3
- THRAP3 (thyroid hormone receptor associated protein 3)
- MED29 (mediator complex subunit 29)
- MTDH (metadherin)
- TRIM28 (tripartite motif containing 28)
- MAMSTR (MEF2 activating motif and SAP domain containing transcriptional regulator)
- CAMTA2 (calmodulin binding transcription activator 2)
- ZXDC (ZXD family zinc finger C)
- TCERG1L (transcription elongation regulator 1 like)
- GPS2 (G protein pathway suppressor 2)
- BCLAF3 (BCLAF1 and THRAP3 family member 3)
- ZNF653 (zinc finger protein 653)
- MED30 (mediator complex subunit 30)
- PIR (pirin)
- BCLAF1 (BCL2 associated transcription factor 1)
- CAMTA1 (calmodulin binding transcription activator 1)
- TCERG1 (transcription elongation regulator 1)
- HR (HR lysine demethylase and nuclear receptor corepressor)
- A0A8I3S8T3
- NPAT (nuclear protein, coactivator of histone transcription)
- ATF7IP2 (activating transcription factor 7 interacting protein 2)
- AKIRIN2 (akirin 2)
- MED21 (mediator complex subunit 21)
- A0A8I3PPJ5
- DAXX (death domain associated protein)

Genes annotated directly: enables, IBA (23):
A0A8I3N9J1, A0A8I3RYP4, TRIM33, LEO1, PRDM16, CCAR1, GMNC, AFF1, RAD54L2, GTF2A1L, RAI1, CCAR2, SMARCD3, LDB2, TAF15, GMNN, BAZ2B, A0A8I3NL97, AFF4, PBXIP1, LOC100688858, GTF2A1, MCIDAS

Genes annotated directly: enables, IEA; IBA (11):
- A0A8I3NWS9
- A0A8I3QBV3
- A0A8I3QYB4
- MED1 (mediator complex subunit 1)
- MED14 (mediator complex subunit 14)
- MED17 (mediator complex subunit 17)
- MED18 (mediator complex subunit 18)
- MED4 (mediator complex subunit 4)
- MED8 (mediator complex subunit 8)
- NAB1 (NGFI-A binding protein 1)
- NAB2 (NGFI-A binding protein 2)

Further genes annotated to more specific terms (264):
SETD5, MAML2, HDAC1, ARID5B, DDX17, MTA1, ZNF541, BASP1, SMAD7, KMT2D, USP16, RNF20, HIF1AN, KCTD15, HDAC4, KDM1A, MAML3, TLE1, A0A8I3NNK5, TP53INP2, SIN3B, A0A8I3RZF2, NCOA6, TRIM21, TRIM62,
AATF, LPIN1, TCF4, TAF9, UTF1, LPIN3, NCOA2, KAT8, ENY2, WTIP, CITED1, CIRSR, BCL9L, TBX6, TCF20, TLE5, JMY, TRIM27, NOTCH2, MIER2, HMGB2, MAP3K10, TRIM14, LOC119868783, PHF2,
RUNX1T1, SETD3, KAT2A, A0A8I3Q0G1, MYCBP, BRD8, PARP14, PHB1, ZMYND11, LMO1, PHF12, NCOR2, A0A8I3NED1, NUPR1, MMS19, MRTFA, C1QBP, TADA2A, TADA2B, ANKRD1, MIER3, N4BP2L2, SERTAD1, CASP8AP2, LMO3,
A0A8I3S383, JAZF1, TRIM24, PRKN, BCL9, DRAP1, BEND6, LOC100688271, PARP9, PHF24, DNAJB1, CABIN1, TAF5L, NUP98, TSC22D1, MIER1, LOC610407, RRP1, TAF6, SP100, TLE3, ACTN2, PYGO1, SIRT6, XPC,
PRKCB, NIPBL, DMAP1, NOTCH1, LMO2, TOB2, URI1, ID4, NCOA3, IRF2BP2, WNT3A, TOB1, CRTC1, CITED2, FOXH1, SMARCB1, HDAC3, RELA, HCFC1, SFMBT1, SAP18, TADA3, CEBPZ, A0A8I3N806, YEATS2,
CCDC62, SIRT1, ID2, RUVBL1, PRDM8, MYOCD, CNOT7, CTBP1, KCTD1, CBFA2T3, TLE7, SPEN, PUS1, RBBP8, TLE4, CCDC124, TRIM38, LPIN2, HSBP1L1, ZFPM2, ATXN7L3, ZFPM1, DAZAP2, PARP15, MYBBP1A,
CHD4, A0A8I3MNH1, CDYL, MED27, NOC2L, BCOR, AJUBA, PYGO2, ATN1, CBFB, SS18L1, SCAI, DDIT3, ZNF451, TRIM22, SSBP2, RAP2C, RUVBL2, CRTC3, TADA1, TACC1, SFR1, LDB1, WBP2, SDR16C5,
PDLIM1, CTNNB1, HMGB1, TRIM25, CDYL2, RBM14, SUB1, WBP2NL, MRTFB, LOC612523, SS18, HIPK2, TRIP4, DYRK1A, CNOT6, TRERF1, RCOR2, TP53INP1, SUPT7L, PA2G4, NCOA4, SSBP4, MAD2L2, CBFA2T2, SLC30A9,
CRTC2, A0A8I3NBW8, IRF2BP1, TMF1, BCL10, VHL, CEBPG, DDX54, WWC1, CTBP2, LOC119864477, ID3, TAF11, MIDEAS, KMT2E, TAF6L, SRA1, RERE, EID1, SFMBT2, DNMT3B, MAML1, ARID1A, C1D, LIMD1,
ZMYND8, DCAF6, TBL1XR1, A0A8I3NCT1, UBE3A, RRP1B, NR0B2, NIBAN2, MAK, BCORL1, POU2AF1, MED16, RCOR3, TRIM32, CNOT9, NCOA1, HCFC2, RWDD1, TLE2, NCOR1, SRCAP, POU2AF2, SUPT3H, CCND1, ID1,
SMYD1, SIN3A, HSBP1, PSMC3IP, BIRC2, LMCD1, LOC119868738, RCOR1, TRIB3, CITED4, ZNF366, BRCA1, TBL1X, TOX3
